Organism: Homo sapiens
Source: miEAA, miRPathDB GO Biological process mature

microRNAs (55):
- hsa-miR-1-3p
- hsa-miR-101-3p
- hsa-miR-105-5p
- hsa-miR-107
- hsa-miR-124-3p
- hsa-miR-125a-5p
- hsa-miR-126-3p
- hsa-miR-128-3p
- hsa-miR-130a-3p
- hsa-miR-132-3p
- hsa-miR-133b
- hsa-miR-135a-5p
- hsa-miR-138-5p
- hsa-miR-140-5p
- hsa-miR-144-3p
- hsa-miR-144-5p
- hsa-miR-145-5p
- hsa-miR-152-3p
- hsa-miR-155-5p
- hsa-miR-17-3p
- hsa-miR-181a-5p
- hsa-miR-181b-5p
- hsa-miR-185-5p
- hsa-miR-199a-3p
- hsa-miR-199a-5p
- hsa-miR-19a-3p
- hsa-miR-200b-3p
- hsa-miR-200c-3p
- hsa-miR-203a-3p
- hsa-miR-204-5p
- hsa-miR-205-5p
- hsa-miR-206
- hsa-miR-21-5p
- hsa-miR-218-5p
- hsa-miR-22-3p
- hsa-miR-223-3p
- hsa-miR-27a-3p
- hsa-miR-27b-3p
- hsa-miR-296-5p
- hsa-miR-29a-3p
- hsa-miR-29b-3p
- hsa-miR-29c-3p
- hsa-miR-30a-5p
- hsa-miR-31-3p
- hsa-miR-31-5p
- hsa-miR-34a-5p
- hsa-miR-422a
- hsa-miR-429
- hsa-miR-518a-5p
- hsa-miR-527
- hsa-miR-543
- hsa-miR-625-3p
- hsa-miR-6877-5p
- hsa-miR-9-5p
- hsa-miR-92a-2-5p

microRNA set: regulation of epithelial cell migration
